FDI-6
Homo sapiens, Probes & Drugs

Targets (4):
- FOXM1 (forkhead box M1): biochemical pActivity 5.7
- MAPT (microtubule associated protein tau): biochemical pActivity 5.55
- RXFP1 (relaxin family peptide receptor 1): biochemical pActivity 4.8
- TP53 (tumor protein p53): biochemical pActivity 4.5
